microRNA set: GO0043267 negative regulation of potassium ion transport
Species: Homo sapiens
Database: miEAA, miRWalk GO mature

microRNAs (7):
- hsa-miR-23b-3p
- hsa-miR-26b-5p
- hsa-miR-7-5p
- hsa-miR-335-5p
- hsa-miR-9-5p
- hsa-miR-128-3p
- hsa-miR-155-5p
